Organism: Homo sapiens
Source: ChEA3 tissue library, adipose
Content: genes co-expressed with the factor in samples of this tissue

Co-expressed genes (300):
TYRO3P SERBP1P6 ANO2 RNF113B ACSBG1 KRT18P15 MKRN5P SMG1P3 ARGFXP2 ADGB LHFPL5 GPX2 SZT2 PSG3 TIGD1 SMG1 DDX50P1 PSG11 KALRN ERVW-1 ARID1B DDX3P1 C6orf163 CHP2 RP11-454F8.2
ASB4 KMT2C BMP2KL CTD-2540L5.9 SLC2A3P2 RP11-15J10.8 PTPRS ADAM32 RP11-9J18.1 ENPP7P8 VPS13D CEACAMP5 RP11-95J11.1 TECRL TAS2R13 HECTD4 SYNE2 HUWE1 CCDC169 HERC1 MACF1 CEACAMP10 PSG7 FCRL5 DMD
KANSL1 RP3-472M2.2 FBXO15 RP11-289A15.1 TRAPPC3L MPV17L PSG9 GAPDHP61 KMT2D SHOC1 RP11-386I23.1 RP11-646I6.3 RP11-749H20.3 ZNF90P1 SRP72P2 INSYN2A ZNF471 RPS27P16 TPH2 DNAJB7 RP11-474L11.5 ARF1P2 RP11-536C10.3 LPP SPATA6L
PSG8 HERC2 CTD-2554C21.2 NECTIN4-AS1 RPL31P58 RREB1 CYP46A1 BLTP1 AP000769.1 SCART1 FBXL2 CHD9 PSG1 SETP10 NOTCH2NLA RP11-188C12.2 POLR2J2 HIPK2 INO80C RP11-203I2.2 DDX43P1 RP11-813P10.1 RP11-477G18.2 AC091492.2 KIF1B
BCAS3 RP11-420A21.1 RP11-393I2.2 RP1-76C18.1 RPS26P21 UBR4 EFCAB5 RP11-578F21.1 AP000705.8 PRH2 ACSM2A RP11-453N18.1 GALR1 USP34 PSMD10P1 ARID1A TNS1 CSMD3 CTCFL RP11-124L9.2 TSPAN19 TEX35 EPPIN IQCF3 SPATA31G1
CEACAMP1 SHPRH IGFL4 AKR1B15 DIP2C-AS1 RP11-822E23.6 RPL35AP31 YBX1P3 SON RP11-428I12.1 PRDM7 LOC100421166 TRRAP RP11-1264N5.1 CCSER1 CEACAM8 RNF213 RP11-201O14.1 RP1-224A6.8 ENPP6 EHMT1 ESR2 SERPINA10 MBD5 MYCBP2
AL365202.1 DNAH6 RP11-216M21.1 AC005042.2 GLB1L3 SRMP2 SLFN12L TTC34 POLR2J3 AGO3 CFAP69 VPS13C B4GALNT2 ASH1L ZNF429 CCDC30 SYNE3 RGPD5 RP11-428G5.7 NFAT5 RP11-52I18.1 AL354822.1 PSG6 UTRN FGF13
FBXO40 FMO5 CTD-2206N4.4 ZEB2 CREBBP NBEAL1 MTND4P32 SPDYE9 RP11-139K1.2 POTEC UVSSA PZP ZBTB16 SETD5 PRSS48 AC079807.3 FAM151B AC004076.7 ZNF264 EP300 UGT1A1 NFIB FAM193A ARHGAP31 RP11-680L20.1
GLRA1 RALGAPA2 CCDC171 CFL1P1 CEACAM1 RGS6 RP11-64D22.1 TRPS1 NXNL2 PRELID1P3 ZBTB37 NOTCH1 NF1 ATAD2B EEF1DP3 C12orf60 AC005477.1 SLC13A4 SPDYE8 AACSP1 SERPINB10 OPRM1 ENO1P3 BAZ2B NCOR1
CRYBG3 ARFGEF1 DNHD1 RP11-384L8.2 MYLK3 TAS2R18P WDFY3 BARX2 SMAD2 FRYL LDHAL6CP ATP8A2P2 RDH16 ZZEF1 ANKRD30BL MAK NPIPB4 ADAM20 AHNAK RLIMP1 KLC1 HMGB3P14 KCNC4 RP5-1198O20.5 AC093826.1
CSTPP1 AC069063.1 DDHD1 CEACAMP2 NIPBL AOPEP WNK1 ATF7IP RP11-74D7.1 OR52H1 DDX18P1 CPN2 PRMT1P1 RP11-118D22.3 RAD17P2 RELL1 TMEM14EP RP11-296O14.2 MYORG ENPP7P12 RPL12P20 PCDHGB9P RP11-117N2.2 BIRC6 PGBD2
RP11-667K14.8 SLC22A25 NFX1 TSPYL6 PCNT GAPDHP60 MEGF11 KLF4P1 RP3-509L4.3 CDR1 TCAF2 DEPDC5 PLEKHM1P1 RP3-415N12.1 QRSL1P3 TULP4 LECT2 HELZ ABCA6 TLN2 GS1-165B14.2 RP11-484L7.2 MTRFR UGT8 SMG1P1

Transcription factor: ZNF750 (zinc finger protein 750)
